Organism: Schizosaccharomyces pombe
Source: Gene Ontology annotations
Aspect: cellular component
Evidence codes: IBA biological aspect of ancestor; IDA direct assay; IEA electronic annotation

Genes annotated directly (2):
- csm1: part of, IDA PMID:17627824; IDA PMID:20935472; IEA; IBA
- mde4: part of, IDA PMID:17627824; IDA PMID:20935472

GO term: monopolin complex
A protein complex required for clamping microtubule binding sites, ensuring orientation of sister kinetochores to the same pole (mono-orientation) during meiosis I. In the yeast S. cerevisiae this complex consists of Csm1p, Lrs4p, Hrr25p and Mam1p; in S. pombe Psc1 and Mde4 have been identified as subunits.
Identifier: GO:0033551
Parent terms: is a protein-containing complex; part of kinetochore
